positive regulation of granulocyte chemotaxis
Canis lupus familiaris, Gene Ontology annotations

Any process that increases the rate, frequency or extent of granulocyte chemotaxis. Granulocyte chemotaxis is the movement of a granulocyte in response to an external stimulus.

Identifier: GO:0071624
Parent terms: is a positive regulation of leukocyte chemotaxis; is a regulation of granulocyte chemotaxis
Regulates: positively regulates granulocyte chemotaxis
Child terms with annotated genes: positive regulation of neutrophil chemotaxis (12); positive regulation of eosinophil chemotaxis (1)
Aspect: biological process
Evidence codes: IEA electronic annotation

Genes annotated directly (1):
- S100A14 (S100 calcium binding protein A14): involved in, IEA

Further genes annotated to more specific terms (12):
C3AR1, C5AR1, CAMK1D, CCL19, CCL21, CCR7, DAPK2, IL23A, MCU, MOSPD2, RAC2, THBS4
